GATOR2 complex
Canis lupus familiaris, Gene Ontology annotations

A multiprotein subcomplex of the GATOR complex that regulates TORC1 signaling by interacting with the Rag GTPase. In human, this complex consists of WDR24, WDR59, MIOS, SEH1L, and SEC13. In S. cerevisiae, this complex is referred to as SEACAT and contains the Sea2p, Sea3p, Sea4p, Seh1p, Sec13p proteins.

Identifier: GO:0061700
Synonyms: SEACAT complex
Parent terms: is a protein-containing complex; part of Seh1-associated complex
Aspect: cellular component
Evidence codes: IBA biological aspect of ancestor; IEA electronic annotation

Genes annotated directly (6):
- CASTOR1 (cytosolic arginine sensor for mTORC1 subunit 1): colocalizes with, IEA
- MIOS (meiosis regulator for oocyte development): part of, IEA
- SESN2 (sestrin 2): part of, IEA
- SESN3 (sestrin 3): colocalizes with, IEA
- SZT2 (SZT2 subunit of KICSTOR complex): colocalizes with, IEA
- WDR24 (WD repeat domain 24): part of, IBA; IEA
